Organism: Homo sapiens
Source: Alliance of Genome Resources disease annotations
Evidence codes: IAGP association of genotype and phenotype; IEA electronic annotation

Associated genes (1):
- FAH (fumarylacetoacetate hydrolase): implicated, IAGP PMID:27397503; IAGP | implicated via orthology, IEA based on Fah (Mmu), Fah (Rno), fah-1 (Cel)

Disease: tyrosinemia type I
A tyrosinemia that has material basis in deficiency of the enzyme fumarylacetoacetate hydrolase resulting in an increase in fumarylacetoacetate which inhibits previous steps in tyrosine degradation leading to an accumulation of tyrosine in the body.
Identifier: DOID:0050726
Synonyms: FAH-RELATED DISORDER; hepatorenal tyrosinemia; hepatorenal tyrosinemias; hereditary tyrosinemia, type I; type I hypertyrosinemia; tyrosinemia type 1
Parent terms: is a tyrosinemia
